Organism: Canis lupus familiaris
Source: Gene Ontology annotations
Aspect: biological process
Evidence codes: IEA electronic annotation

Genes annotated directly (1):
- ATP5IF1 (ATP synthase inhibitory factor subunit 1): involved in, IEA

GO term: mitochondrial depolarization
The process in which the potential difference across the mitochondrial membrane is reduced from its steady state level.
Identifier: GO:0051882
Synonyms: mitochondria depolarization; mitochondrial depolarisation; mitochondrial membrane depolarization; mitochondrion depolarization
Parent terms: is a regulation of mitochondrial membrane potential; is a membrane depolarization
